Organism: Homo sapiens
Source: Harmonizome dataset GO Biological Process Annotations 2025
Set type: biological process
Association: gene-biological process associations from curated gene annotations
Measurement: association by literature curation

Genes (1):
- POU3F3 (POU class 3 homeobox 3)

Set: metanephric thick ascending limb development
The process whose specific outcome is the progression of the metanephric thick ascending limb over time, from its formation to the mature structure. The metanephric thick ascending limb is the last part of the metanephric loop of Henle. Its thick, mitochondria-rich epithelium characterizes the outer medulla, and is responsible for very avid active salt transport. At the macula densa, the thick ascending limb connects to the distal convoluted tubule. (Gene Ontology, GO_0072233)
Link: http://amigo.geneontology.org/amigo/term/GO:0072233
